Gene list: Leukostasis
Species: Homo sapiens
Database: Harmonizome dataset DisGeNET Gene-Disease Associations
Link: https://www.disgenet.org/browser/0/1/0/C0282548
Set type: disease
Association: gene-disease associations curated from genetic association studies
Measurement: genetic association by data aggregation from genome-wide association and other genetic association studies

Genes (23):
ADIPOQ ALB CD40 ALOX15 ICAM1 VCAM1 PPARD TNF HMGB1 PNPLA2 LRP1 POU4F1 VEGFA PPARG SERPINF1 TLR4 NOS2 ACE PTPRC IL1B RBP4 CCL8 CXCL10
